Gene-disease associations from all sources, text mining included, DisGeNET
Organism: Homo sapiens

Idiopathic anaphylaxis: KIT
Idiopathic angioedema: SERPING1, KNG1
Idiopathic arterial calcification of infancy: ABCC6
Idiopathic atrophoderma of Pasini and Pierini: ELN
Idiopathic cardiac hypertrophy: LAMP2, PRKAG2
Idiopathic eosinophilia: IL5, TNFRSF9
Idiopathic eosinophilic myositis: CAPN3, CCT3
Idiopathic eosinophilic pneumonia: TGFB1, POSTN
Idiopathic granulomatous mastitis: CRP, PRL, IL33
Idiopathic guttate hypomelanosis: MMP1
Idiopathic hyperprolactinemia: PRL
Idiopathic hypopituitarism: POMC, PROP1, LHX3, HESX1, LHX4
Idiopathic infantile hypercalcemia - mild form: CYP24A1
Idiopathic neutropenia: FAS
Idiopathic non-cirrhotic portal hypertension: HNF4A, KCNN3
Idiopathic non-familial dystonia: CACNA1A
Idiopathic parathyroidism: GNAS, MMP13, PTH
Idiopathic partial epilepsy: CHRNA4, LGI1
Idiopathic peripheral neuropathy: TGM2
Idiopathic polypoidal choroidal vasculopathy: ATM
Idiopathic rapidly progressive glomerulonephritis: CFP, ABCB6
Idiopathic recurrent pericarditis: IL1A, IL1B, TNFRSF1A
Idiopathic thrombocytopenia: FCGR2A, FCGR2B
Idiopathic thrombocytopenia (ITP): CDKN2B, MRPL28, SUB1, NXT1, H3P9
Idiopathic transverse myelitis: VPS37A, AQP4, MOG
Idiopathic urethral stricture: AVPR2
IgA NEPHROPATHY, SUSCEPTIBILITY TO, 3: SPRY2
IgA deposition in the glomerulus: SPRY2
IgA myeloma: ALB, MYOM2
IgA pemphigus: DSC1
IgD myeloma: MYOM2
IgE RESPONSIVENESS, ATOPIC: MS4A2, IL4R, PLA2G7, SPINK5, IL21R
IgG Index (procedure): IGHA1
IgG RECEPTOR I, PHAGOCYTIC, FAMILIAL DEFICIENCY OF: FCGR1A, H2BC18
IgG myeloma: CD14, IGHDOR15@, IL6, SELPLG
IgG4-Related Hypophysitis: SMUG1
IgG4-related sclerosing cholangitis: CXCR5, IL22, IL21, AIP, PSC
IgM gammopathy: MYD88
IgM nephropathy: IGAN1
Ileal Stenosis: NOD2
